Organism: Homo sapiens
Source: Probes & Drugs

Targets (4):
- ACMSD (aminocarboxymuconate semialdehyde decarboxylase): biochemical pActivity 5.37
- DHFR (dihydrofolate reductase): biochemical pActivity 4.32
- HNF4A (hepatocyte nuclear factor 4 alpha): cellular pActivity 5.1
- MCL1 (MCL1 apoptosis regulator, BCL2 family member): biochemical pActivity 4.47

Compound: PD208931
